# thiamine salvage

Organism: Saccharomyces cerevisiae S288C
Source: Gene Ontology annotations
Aspect: biological process
Evidence codes: IBA biological aspect of ancestor

A process that generates thiamine (vitamin B1) from derivatives of it without de novo synthesis.

Genes annotated directly (1):
- THI80 (thiamine diphosphokinase): involved in, IBA

Identifier: GO:0036172
Parent terms: is a pyrimidine-containing compound salvage; is a thiamine biosynthetic process
